# autosomal dominant nonsyndromic deafness 3A

Organism: Xenopus laevis
Source: Alliance of Genome Resources disease annotations
Evidence codes: IEA electronic annotation

An autosomal dominant nonsyndromic deafness that is characterized by prelingual, high frequency hearing loss and has material basis in mutation in the GJB2 gene on chromosome 13q12.

Associated genes (2):
- gjb2.L (gap junction protein beta 2 L homeolog): implicated via orthology, IEA based on GJB2 (Hsa)
- gjb2.S (gap junction protein beta 2 S homeolog): implicated via orthology, IEA based on GJB2 (Hsa)

Identifier: DOID:0110564
Synonyms: autosomal dominant deafness 3A; AUTOSOMAL DOMINANT NONSYNDROMIC HEARING LOSS 3A; DFNA3A
Parent terms: is a autosomal dominant nonsyndromic deafness
